# MP_INCREASED_NATURAL_KILLER_CELL_MEDIATED_CYTOTOXICITY

Organism: Mus musculus
Source: MSigDB 2026.2.Mm, Mammalian Phenotype Ontology

increased ability of directed killing of a target cell by a natural killer cell through the release of granules containing cytotoxic mediators or through the engagement of death receptors

Members (10):
- Tyrobp (TYRO protein tyrosine kinase binding protein)
- Clnk (cytokine-dependent hematopoietic cell linker)
- Cd247 (CD247 antigen)
- Klrk1 (killer cell lectin-like receptor subfamily K, member 1)
- Rag2 (recombination activating gene 2)
- Sh2d1b1 (SH2 domain containing 1B1)
- Sh2d1b2 (SH2 domain containing 1B2)
- Rhbdd3 (rhomboid domain containing 3)
- Cd244a (CD244 molecule A)
- Tbx21 (T-box 21)

Exact source: MP:0003080
